Organism: Homo sapiens
Source: Enrichr library ARCHS4 TFs Coexp
Set type: genes whose expression correlates most with the named gene across public RNA-seq samples
Resource: http://amp.pharm.mssm.edu/archs4

Genes (299):
CTC-281F24.3, HMOX1, FIBIN, CMIP, LIX1, BMF, FAM78B, LHFPL5, ADGRV1, SEC14L1, TPRXL, KASH5, NLRP13, WASHC2EP, MC2R, NFAT5, TMEM178B, PHEX, CDY4P, DGKB, GABRA2, SCGB2B2, CHRDL1, LRRC77P, TAC4,
AC009336.19, KLHL32, RD3, GPX6, RP11-574E24.3, CBX5, WNT9A, ASAH2B, CYCSP38, PABPN1L, SAMD14, THAP12P9, PARP11, RPSAP52, RPS6KL1, MKRN6P, OOSP2, FAM27D1, RP11-638I8.1, WWC1, PRDM11, FAM180B, TCF4, SHANK1, NMRK1,
ABCC6, MACC1, KCNJ5, CDH26, SMCO4, ZP2, MARCKS, FAM27E2, RP11-12A20.7, VPS36, PBX1, PDE10A, TUBB7P, MUC15, HS6ST2, RUNDC3B, TUBBP6, DMRTB1, NLRP4, TUBBP5, FOXL2NB, SLITRK2, SSX7, KPNA7, PADI6,
RP11-452D2.2, RAPH1, MCM8, LPO, SLC4A5, RP11-723O4.6, NOS1, MAGED4, ZSWIM8, ARL10, BMP15, ZAR1, RGR, IDI1, ANKLE1, NLRP5, RP11-350E12.5, CKB, RP5-1142J19.2, RPL23AP66, SLITRK3, BTG4, SCB-64M4.1, EFHC1, POFUT3,
HYKK, OOEP, RP11-401E5.2, TREML2, ACCSL, CLPTM1L, DRC5, PPP2R1B, NTRK3, RP11-47I22.4, TMEM74B, PKNOX1, GOLGA2P11, MAPK10, CHRNB1, RP11-451F14.1, FAM167A, GEMIN5, NHSL2, PPP1R1C, AC010091.1, PHB1P12, HCG4P11, LY6G6E, PRDM6,
ADRB3, TUBB8P10, ZNF682, CYP4F11, SEPTIN4, LASP1NB, RP11-12A20.4, FAM163A, MOS, TECTA, FGF9, TUBB8P7, EBLN1, KLF2P4, RP11-244K5.6, NCAPD2P1, GAL3ST4, PPP2R2C, SSX13P, MAGED4B, SSX2B, GABRE, NUP98, PTCHD1, UGT1A7,
MED24, SLC38A8, RP11-420A21.1, CTD-3148I10.9, PHACTR2P1, RP4-576H24.2, AL138479.3, BEST1, ASTL, MTND6P5, NLRP9, WEE2, SLC2A11, CACNA1B, CTD-2318O12.1, FAM169BP, GPR21, GNG7, TTYH1, RP11-697H10.1, AC096921.2, AC019206.1, ZP3, BCL2L10, CCND2,
TUBB8P8, FBXL2, SETBP1, GDF9, H1-8, FAM13A, NTRK1, RP11-73E6.2, SSX2, CTD-2562G15.2, NLK, NLGN3, RP11-12A20.6, CCN5, CYP4V2, KCNJ10, DCAKD, RP11-216M21.1, PROSER1, TMPRSS13, C11orf40, RP11-1109M24.14, GSX2, SPATA6, PRKXP1,
SUPT20HL2, PPFIBP2, ZP4, CD180, USB1, SYTL4, MOBP, FLT1, ZNF840P, NLRP8, BAG6, RP11-272L13.4, MAGED1, ZP1, LHFPL6, GABRB2, CAPN13, NPM1P17, FOXI2, CACNG3, SCAP, AC079753.4, LRRC74B, MRPS18AP1, KCNK10,
CDO1, AMPD3, STAG3L3, REC114, NBPF9, PABPC1L2A, MARCHF3, TSPAN5, LRFN1, RP11-157L3.11, INKA2, GLP1R, TUBB8B, NMNAT2, IRAK1BP1, EXOC3L4, PPEF1, CDH8, YJEFN3, FOXG1, SLC1A3, MS4A2, RP3-393P12.1, TNFRSF13C, ACTL8,
CCNB3, FABP7, TFAP4, RPL23AP35, CHRNA7, MTAP, ZAR1L, SACK1C, CDK15, MAS1, SDK2, LYPD1, FAM120C, GLRA3, RP11-548K12.1, LINC02898, DLGAP3, PTPRZ1, PLA2G7, NR2F2, SPATA2P1, CTD-2062A1.2, RP11-368M16.6, DGKA, SNCAIP,
PHKA2, MPPED2, C10orf53, XDH, DNMT1, CYCSP10, CNN3, EZHIP, HOXB13, AC004461.4, MOB3B, RP1-130L23.1, PCSK1N, SMAGP, CHRNA2, GRM2, SHISAL2A, NCAN, BEGAIN, SYT2, NHLRC3, CSDC2, SAMD1, TUBB8P9

Set: NR2E1 human tf ARCHS4 coexpression
